Phenotype: Imbalanced hemoglobin synthesis
Species: Homo sapiens
Database: Human Phenotype Ontology gene annotations
Description: Normal hemoglobin synthesis is characterized by production of equal amounts of alpha and beta globins. This term refers to a deviation from this pattern and is the main characteristic of the various forms of thalassemia.
Identifier: HP:0005560
Synonyms: Imbalanced haemoglobin synthesis; Imbalanced Hb synthesis
Parent terms: is a Abnormal hemoglobin
Child terms with annotated genes: Reduced beta/alpha synthesis ratio (2); Reduced alpha/beta synthesis ratio (4)

Genes with this phenotype in their diseases (1):
- HBB (hemoglobin subunit beta): Hemoglobin D disease (ORPHA:90039, very frequent)

Further genes annotated to more specific terms (4):
ATRX GeneID:109580095 HBA1 HBA2
